Organism: Homo sapiens
Source: Enrichr library PFOCR Pathways 2023
Set type: genes read from a pathway figure of a published paper
Resource: https://pfocr.wikipathways.org/

Genes (13):
- CA1 (carbonic anhydrase 1)
- CUL2 (cullin 2)
- EIF4E (eukaryotic translation initiation factor 4E)
- ENO1 (enolase 1)
- ENO1B
- EPO (erythropoietin)
- GAPDH (glyceraldehyde-3-phosphate dehydrogenase)
- GAPDH-PS15
- NR1I3 (nuclear receptor subfamily 1 group I member 3)
- PDK1 (pyruvate dehydrogenase kinase 1)
- STAT3 (signal transducer and activator of transcription 3)
- TIMP1 (TIMP metallopeptidase inhibitor 1)
- VHL (von Hippel-Lindau tumor suppressor)

Set: PMC7528617 F6
Study: PMC7528617
